Gene class: Single cell expression cluster 90: Elongating spermatids - Spermiogenesis: Elongation
Species: Homo sapiens
Database: Human Protein Atlas

Genes (154):
AC213203.2, ACD, ACP1, ACR, ADAM20, ADCY10, ADORA3, AKR1E2, ANKEF1, ARL2BP, ARPC5L, ATAD1, CACNA2D4, CALM3, CBY2, CCDC179, CCDC183, CCDC25, CEP295NL, CFAP65, CFAP97D1, CIMIP3, CLDN34, CLK4, COA8,
COPS5, COX8C, CSNK2A2, CSNK2A2IP, CXorf51A, CXorf65, CYLC2, DNALI1, DNPEP, DORIP1, DRC4, DYNLL2, EEF1AKMT4-ECE2, EEF1E1, EEF2KMT, EIF5A2, ENSG00000256500, ENSG00000257921, ENSG00000283765, ENSG00000289791, ERLN, FAM229A, FAM47B, FAM81B, FANCD2OS,
FBL, FBXO39, FHL5, FNDC8, FZD9, GARIN2, GARIN5A, GLRX2, GSTK1, GSTO2, GSTT4, HGFAC, HMGB4, HOOK1, IFT172, IGLV11-55, IQCE, IQCF1, IQCF2, IZUMO1, KLHDC9, KRT25, KRT33A, LKAAEAR1, LOC122319696,
LOC122394732, LYPLA1, MBD3L1, MRPL36, MRRF, MS4A5, MSMP, NFKBIB, NIT1, NOTCH2NLR, NOXRED1, OR5AC2, OR5H6, OR5M11, OR6P1, OR8B2, PABIR1, PGBD4, PINX1, PMIS2, POLR3C, PP2D1, PPM1J, PPP1CC, PRKAR2A,
PSPH, RAB21, RAB3IL1, RAB5C, RNF133, RNF139, ROPN1B, ROPN1L, SCLY, SCP2D1, SIKE1, SIRPD, SLC25A52, SNAPC5, SOCS7, SPACA9, SPACDR, SPATA24, SPATA31F3, SPATA45, SPATA7, SPATA9, SPMIP11, SPMIP5, SPPL2C,
SSX2IP, TAS2R38, TEKT3, TEX35, TFAM, TIMD4, TMEM272, TMEM275, TNP1, TRBV13, TRIM36, TSGA10IP, TSKS, TSSK1B, TTC39A, VARS1, VCF1, VCF2, VMAC, YBX2, ZNF20, ZNF345, ZNF415, ZNF475, ZNF57,
ZNF664, ZNF677, ZNF705G, ZNF91
